Organism: Rattus norvegicus
Source: Rat Genome Database disease ontology annotations
Evidence codes: ISO sequence orthology

Genes annotated directly (1):
- Abcc9 (ATP binding cassette subfamily C member 9): ISO from OMIM; ISO from ClinVar PMID:16199547

Disease: intellectual disability and myopathy syndrome
A syndrome characterized by global developmental delay with mildly impaired intellectual development, hypotonia, muscle weakness and fatigue, and abnormalities in brain white matter that has material basis in homozygous or compound heterozygous mutation in the ABCC9 gene on chromosome 12p12.
Identifier: DOID:0070600
Synonyms: ABCC9-related intellectual disability and myopathy; AIMS; IDMYS
Parent terms: is a intellectual disability; is a syndrome; is a Leukoencephalopathies; is a Muscle Hypotonia
